GO term: multicellular organismal movement
Species: Caenorhabditis elegans
Database: Gene Ontology annotations
Description: Any physiological process involved in changing the position of a multicellular organism or an anatomical part of a multicellular organism.
Identifier: GO:0050879
Parent terms: is a multicellular organismal process
Child terms with annotated genes: musculoskeletal movement (1); multicellular organismal locomotion (2)
Aspect: biological process
Evidence codes: IGI genetic interaction

Genes annotated directly (2):
- sym-2 (RNA-binding protein sym-2;RRM domain-containing protein): involved in, IGI with mec-8 PMID:10471705; IGI with mec-8 PMID:15579686
- ace-3 (Carboxylic ester hydrolase): involved in, IGI with ace-1, ace-2 PMID:3272166

Further genes annotated to more specific terms (3):
- bet-1 (Bromodomain-containing protein bet-1)
- F19C7.8 (SH3 domain-containing protein)
- smo-1 (Small ubiquitin-related modifier)
